# 'de novo' UMP biosynthetic process

Organism: Rattus norvegicus
Source: Gene Ontology annotations
Aspect: biological process
Evidence codes: IEA electronic annotation; ISO sequence orthology

The chemical reactions and pathways resulting in the formation of UMP, uridine monophosphate, starting with the synthesis of (S)-dihydroorotate from bicarbonate; UMP biosynthesis may either occur via reduction by quinone, NAD+ or oxygen.

Genes annotated directly (3):
- Cad (carbamoyl-phosphate synthetase 2, aspartate transcarbamylase, and dihydroorotase): acts upstream of or within, ISO | involved in, IEA; ISO
- Dhodh (dihydroorotate dehydrogenase): involved in, IEA; ISO
- Umps (uridine monophosphate synthetase): involved in, IEA; ISO

Identifier: GO:0044205
Synonyms: 'de novo' UMP biosynthesis
Parent terms: is a UMP biosynthetic process
